Disease: primary ciliary dyskinesia 27
Species: Homo sapiens
Database: Rat Genome Database disease ontology annotations
Description: A primary ciliary dyskinesia that is characterized by autosomal recessive inheritance with neonatal respiratory distress, recurrent upper and lower airway disease, and bronchiectasis and has material basis in homozygous mutation in the CCDC65 gene on chromosome 12q13.
Identifier: DOID:0110611
Synonyms: CILD27; primary ciliary dyskinesia 27 without situs inversus
Parent terms: is a primary ciliary dyskinesia
Evidence codes: IAGP association of genotype and phenotype

Genes annotated directly (1):
- DRC2 (dynein regulatory complex subunit 2): IAGP from OMIM; IAGP from ClinVar PMID:16199547; IAGP from ClinVar PMID:17576681; 4 more
